Organism: Homo sapiens
Source: miEAA, NPInter mature

microRNAs (33):
hsa-miR-10a-3p hsa-miR-1224-3p hsa-miR-1298-5p hsa-miR-130a-3p hsa-miR-130b-3p hsa-miR-15b-5p hsa-miR-16-1-3p hsa-miR-195-3p hsa-miR-196b-3p hsa-miR-301a-3p hsa-miR-301b-3p hsa-miR-31-5p hsa-miR-320b hsa-miR-320c hsa-miR-320d hsa-miR-338-3p hsa-miR-339-5p hsa-miR-346 hsa-miR-3666 hsa-miR-382-5p hsa-miR-424-5p hsa-miR-4295 hsa-miR-4429 hsa-miR-4458 hsa-miR-4500
hsa-miR-454-3p hsa-miR-486-3p hsa-miR-497-3p hsa-miR-503-3p hsa-miR-613 hsa-miR-874-3p hsa-miR-92a-1-5p hsa-miR-92b-3p

microRNA set: NONHSAG029331
